GO term: macromolecule depalmitoylation
Species: Schizosaccharomyces pombe
Database: Gene Ontology annotations
Description: The removal of palymitoyl groups from a macromolecule.
Identifier: GO:0098734
Parent terms: is a macromolecule deacylation
Aspect: biological process
Evidence codes: IEA electronic annotation

Genes annotated directly: involved in, IEA (4):
- bem46 (palmitoyl-(protein) hydrolase)
- pdf1 (palmitoyl protein thioesterase/ dolichol pyrophosphate phosphatase fusion protein Pdf1)
- SPOM_SPAC8E11.04C (palmitoyl-(protein) hydrolase)
- SPOM_SPAC9G1.08C (phospholipase)
